# SIN3A_HCT116_hg19_2

Organism: Homo sapiens
Source: Harmonizome dataset ENCODE Transcription Factor Binding Site Profiles
Set type: transcription factor binding site profile
Association: gene-transcription factor binding site profile associations by binding of transcription factor near transcription start site of gene in cell line
Measurement: transcription factor DNA-binding by ChIP-seq

Genes (1155):
PEBP1, MIR7-3HG, RYK, TAF3, JCAD, RPL13, PM20D2, H2BC4, GNAI3, PPHLN1, MIPEP, CIBAR1, CDK6, SLC30A6, LOC728613, BCAT2, H2BC26, POGLUT2, OAZ1, MIR4530, TAF9B, NDUFS4, LOC652276, BMPR1A, H1-0,
BCS1L, EIF3H, CENPE, THUMPD3, BCKDHA, PBRM1, TNFRSF10A, ESCO2, ATP5MJ, PNO1, BHLHE40, KLHL18, QTRT1, SNORD47, PMS2, H2BC15, MIMS1, SNAP25, MELK, KPNA2, PARP2, USP3, RAD51AP1, MIR4523, MCRIP2,
NIPA2, OGT, HNRNPDL, TFRC, RNU4ATAC, RNF19A, HERC3, OIP5, MPPE1, TMEM259, HNRNPAB, CREBZF, SLC9A1, CRLS1, RBP1, ZFYVE1, POLD3, TAX1BP1, NECAP1, UTP20, SDAD1, JMJD1C, DUT, ZNF684, SLC38A2,
TAF5, STX16-NPEPL1, HEXA, SYT1, PYGL, HEXA-AS1, ARFRP1, MRM3, MCM7, NUFIP1, LNPEP, CENPN, PIGG, MYL12B, KIAA1586, KIF23, DIAPH3, SACK1D, ZMAT3, MIR561, PHYH, RNASEH2B, ALG1, GBE1, ARIH1,
SARAF, MARS2, CRYM, TRMT1, H2BC5, SLF1, ETFRF1, SPRYD4, ITGA3, FANCE, SHPK, MARS1, ZNF33B, PSMD14, ZNF142, STAT1, CTU2, RABL2A, TMEM126A, TMSB4X, CCND1, CCN1, ADPRM, SNORD18A, SNORA65,
ALDH6A1, SAP30, CCDC121, H4C11, ATR, CYB5D2, TMEM126B, S100A10, HTR5A, RXYLT1, DDX21, TMEM203, MIRLET7A2, NUP37, DZIP3, RWDD1, DDIAS, NDUFAF1, BYSL, GABARAP, ZSCAN9, SYNJ2BP, DCAF17, WDR37, LOC389247,
SLC25A14, UGGT1, KDM5B, DYNLT3, WARS1, FAM76B, NCAPH, MDM2, DERA, H2AC11, SLC25A46, DDX55, SKIC8, COBLL1, FAM162A, TTI2, SNORD87, CTNS, UBE2G1, NCOA3, YBX1, SLC1A3, C6orf52, CALM1, TRMT13,
LOC646762, H2AC25, BZW2, TYMP, MPHOSPH10, MASTL, ARHGAP29, PSMG1, MRPL40, SNHG5, SHCBP1, EXOSC9, PNPT1, CEP57, RDH11, NPM1, ELOVL1, MRPS10, ZCRB1, MFAP1, NOP58, PNRC2, SNORD45A, CFAP61, ALMS1,
RAD51, MRPL47, H3C1, PGM2, CLASP2, ASNS, TP53INP1, IFNGR2, FAF1, MIR378D2, AP5Z1, H2BC13, NSUN3, TMEM184A, FANCD2, WDR12, NDUFAF7, SRSF8, VPS33A, GDAP1, RPS27L, DCDC1, SLC7A5P2, CEBPZ, ZKSCAN2,
DCAF10, MIR4505, RCN2, ARL6IP5, MCM4, CETN3, SRFBP1, BRD8, FBXL20, ZC3H13, KIF18B, KDM7A, ZNF721, PUM3, POLDIP3, AURKB, TAF11, SGO2, S100A6, PINX1, COMMD9, CCNG2, NET1, POLR3C, PCBP1,
WDR74, DRG2, RAP2B, CCDC25, TEX30, EMC3, SMIM26, EBNA1BP2, PLEKHM3, H4C4, AEN, PTTG1, H2BC11, H4C5, HIF1A, NR1D2, DDX10, MTF2, TMBIM4, H2AC14, TNFRSF12A, RTCB, CCNB1, XRN1, PRMT2IP,
PKM, EIF2B1, ANKRD42, TMSB10, RPPH1, MNAT1, GOLT1B, TCHP, SNU13, CARF, RNF115, SLC2A1, GABARAPL1, MDN1, MKRN2, MBLAC2, ASB5, ANXA4, RRP12, TSEN15, KNOP1, PHIP, VPS26B, PPRC1, ESF1,
NUDCD2, IQGAP3, H2AC17, POLE3, PRCP, MRRF, KIF20A, RGS5, HCFC2, SNRNP48, CCT2, TRAPPC13, UNC45A, PTAR1, SURF2, ORC3, PHLDA2, ZNF688, MIR3190, RPL23AP7, CCDC34, CMSS1, FBXW9, RFC3, SNORD110,
POFUT4, SAT1, TUBA1B, ALG3, DHX33, MIX23, DDX46, TAF5L, UBL5, POLR3G, MRPL3, SLC75A1, MIDN, MIR4519, ABCB10, SEMA3A, DPH5, POLE2, LINC01547, CD68, NUP35, PTPDC1, SNORD35A, MAD2L1, SNRPC,
XPO5, PDP1, USP2, PPIH, TOMM34, METTL3, RIMOC1, SNHG4, DIMT1, GRK4, UNC13B, DGCR6L, C15orf61, ZNF770, KCTD5, UTP15, ARMCX5, GALK2, NCBP1, METTL8, ZBTB10, ANAPC1, SNRPG, DPY30, CALM2,
SNORD81, MCEE, ARMCX5-GPRASP2, CEP135, CIBAR1-DT, FRK, SLC20A1, TSTD2, PAXBP1-AS1, MIR7-3, ASCC3, NRAS, ERI2, STAM, SRP72, NDUFAF4, GUF1, PLK1, FTH1, TMEM248, ZNF148, TIMM10, TBCE, RBM34, ANKRD49,
USP20, DDX59, H2AC15, ARB2A, PRDM1, PYGB, AFG2A, FERRY3, BFAR, TRIM35, NDUFB3, H2AC4, ATP6V1C1, CHMP1A, GTSE1-DT, ITGA6, ARMC1, YBEY, ING2, MTFP1, RANBP9, TEAD1, OVOL1, NR4A2, MIR3165,
PAK1IP1, SP100, DPY19L2P3, SPATA4, RAD9A, IER3, PARPBP, RNF138, CNBP, DDX19A, SLC25A16, ATF6, HMMR, BICDL1, HAUS2, RNASEK, LMTK2, HNRNPD, PIGW, CCNA2, URB2, PRPF38A, SGO1, PLK4, C4orf33,
HNRNPF, PRKDC, OSER1, EXOSC3, MAB21L4, PWP1, TNFRSF10A-DT, LIPT1, RNASEK-C17orf49, UTP4, MTERF4, VTA1, SNORA64, EDC3, RBL2, THOC5, ARG2, CYB5R4, MATR3, H4C1, LRRC28, AP4M1, TPD52, DHX37, STK36,
WDR25, GYG1, MIR141, HEATR1, BRIX1, BIRC2, RECQL, ZNF598, BMS1P4, RIOX2, CLCN7, RUSF1, H2BC20P, E2F8, NCAPG, TTF2, FYRD1, ZSCAN16, GTSE1, EZH2, C5orf34, H2AC12, ECE2, MTHFD2L, SNORA25,
CFAP57, ABCB6, CCNE2, WDR36, PCNA-AS1, KIAA0586, CPAP, GGH, FBXW8, SETD7, KAT2B, MTMR2, H2BC14, VIM, AIFM1, PARP4, GPX1, DNAAF4-CCPG1, SARM1, SUV39H1, BTAF1, DOP1A, MARCHF8, EZR, LIG3,
FKBP1A-SDCBP2, NOP2, SKA1, IQCK, BORCS5, NUBPL, RTL8C, CLSPN, RPL24, MAEA, IPO4, DHFR2, SNAI1, UBA2, HNRNPA1L2, CLN8, ANKMY2, C22orf46P, NUDT1, TBC1D19, ENOPH1, MAN2C1, PIGT, LRRC57, GCAT,
UBQLN1, YDJC, WIPI1, POLE, SERPINB9, NSUN6, NUSAP1, ATXN2L, ZEB1-AS1, URB1-DT, LYSET, ADIRF, TOMM5, NUDCD3, NAGPA, CFAP65, POLI, MIR3193, NDOR1, NFKB1, GLRX2, NOM1, IARS1, NCAPD3, GPAM,
TICRR, POLQ, MED20, DCAF4, MIR22HG, ZNF460, FOSL1, BUB1B, SASS6, WRAP53, ZFAND5, CPSF6, DPH1, NEK2, H3C12, GTF2A1, CKAP2L, DNAJC24, CDC6, ACOX3, TAF13, TNFRSF10D, NUDT6, SNORA84, GLS,
FBXO32, MFSD1, ZC3H6, VPS50, DDX51, H2BC7, EXTL2, RABEPK, NUP93, TMEM39A, AGAP11, MRM2, TBC1D8, MAPK8IP2, NUDT5, CIP2A, ZNF367, MCM8, LGALS8-AS1, ZNF778, ZBED11, PLEKHG3, UCKL1, DBF4B, VPS25,
AZIN1, GNL3, TIPARP, FANCB, SNORD99, MIS18BP1, SLX9, DSCC1, MCM5, RNU11, CHTF8, TMEM221, ANXA7, CEP55, ERCC8, TJP2, SHROOM1, ATP6V0D1, TTC4, MIR3912, TYW5, ARL8B, RAP1B, SELENOS, INTS12,
FCF1, LIN52, CLNS1A, UTP25, NME7, OGDH, GPN1, MAP2K1, G6PC3, MRPL36, VASP, RNF166, QSOX1, ZNF100, FAM184A, PRH1-PRR4, EXOSC5, SFXN2, MST1R, CENPW, TTC23, CENPF, SERTAD2, KRT19, CENPQ,
RIOK1, C12orf57, NLE1, CLCC1, PITHD1, ZFPL1, TTF1, TAOK1, PCYOX1, NEK4, METTL15, H3C2, TMEM165, FAM222A, SURF6, KIF9, TFAP4, CPLX2, MRPL27, KIF18A, MAN1A2, LAMP1, CAV1, WDR81, ARSB,
FH, MPV17, MIR554, CHUK, RIOK3, H2AC7, SCO1, RPAP3, GPX8, H1-4, RAD18, RPUSD2, CDC123, UBA52, YME1L1, FOXO3, MRPL15, H2BC21, ZDHHC4, MMUT, GPALPP1, GTF2F2, NOL6, WDR4, DNAJC9-AS1,
MRPS16, ACTG1, DCAF16, MT2A, ADM, ATF3, MIR1292, CDK7, CTTN, WDHD1, H4C16, CMC2, SNRPD1, SOX4, XBP1, AP3D1, ANKRD37, NBR2, EIPR1, SNORD45C, DNAAF8, H3C4, SCAF11, GPATCH4, BAZ1A,
HMGB1, NDUFS6, RRAGC, RPS4X, LOC100506844, MPC1, ABT1, SEC23A, TFIP11, ANKRA2, LYAR, MSTO1, LAP3, TIMM9, PUSL1, ATP6V1H, EXO1, FBXO15, NOP14, MRPL35, SLC50A1, APMAP, CPA4, ANKS3, SPATA33,
DR1, NDUFB5, TOB2, CMTM8, KIAA0232, NOL8, ALPK1, ING5, SRRD, MCL1, SLBP, BARHL1, SNX19, OR7G3, COPS2, BIVM, ZCCHC3, SNORA14A, RNF25, DLGAP5, LDLR, PUS1, B3GAT3, RRM2, NOP56,
SLC25A38, ORC1, FNBP1L, H1-2, IFT56, REXO4, TAF1A, OSGEP, KLHL21, KPNA1, GLOD4, KBTBD6, NSMCE4A, ARL3, STARD7, TYMS, ATIC, C19orf25, ATRIP, CYBC1, MAIP1, TOR1A, FANCM, INO80D, BUB1,
PEX26, CSTF3, RRS1, ANKRD13B, PBK, RBM18, OVOL2, NOCT, STX16, ITPRID2, UBE2G2, MOSPD2, AREL1, KIF20B, MNT, ABHD12, POLR3E, METAP1D, PIGK, LOC100506713, VCPKMT, DNAJB4, LOC100506083, RABGGTB, TTC27,
MRE11, URB1, ACTR6, ZNF600, ZFYVE26, UMPS, TRAPPC12, LOC81691, FKBP3, MIS18A, EEFSEC, FKBP1A, CRCP, SLC39A1, GOLGA8B, TRMT10C, MIR21, RBM28, RBM19, FBF1, ZNF23, MIR3191, TRAPPC6B, PTP4A1, RARS2,
TIMM8A, CCDC85B, OSMR, TBCD, MIR200C, SUGT1, DUSP5, EFNB2, NDUFAF2, HK2, ZEB1, C9orf78, CAGE1, GTSF1, CDCA5, GADD45A, ADAT1, STX10, CDC42EP3, SHQ1, SNORD50A, ID2, WDR90, ATAD3B, APEX1,
ZNRF2P2, IFIH1, SEH1L, MTHFD1L, TEP1, MCTS2, RPL37, KIAA0825, TIMM21, MIR3651, PDF, BST2, H4C2, GAR1, ANKRD1, DUSP14, DNAJC9, SCFD1, LETM1, DDX20, DNAAF10, HPS4, HES1, SFT2D3, CCNO,
H2BC12, DDIT4, EPOP, EME1, PCOTH, SCRT1, IRS2, SETD6, ANXA1, NARS1, NDUFA9, SNORD34, GNS, ATAD3A, SURF1, C9orf43, MON1A, MIR3143, KIF11, PRELID1, GLE1, PLAUR, GEMIN8, GPAT3, WASHC4,
H4C12, FLJ42351, ATP6V0A2, PHLDA1, JUNB, TIGAR, NDUFB10, CENPP, EPRS1, POLR1G, TAF2, DLEU1, ZGPAT, NOC4L, AUNIP, CENPI, SLC35A2, POLR2C, CHAMP1, THOC6, MPRIP, PLCXD2, POLR2K, PPP1R13L, BRCA1,
ACAP3, MFAP3, NUF2, MIR22, VPS45, TIPARP-AS1, BAZ2A, SLC19A1, ZNF280C, PSMC2, RNU12, VPS11, CAD, OR51B5, HELLS, PTK2B, MIR3913-1, GSTCD, SNAP23, NOP14-AS1, MYO19, GCDH, SNORA24, DNAJC2, AMDHD2,
IGF2BP3, PCBP1-AS1, DUSP28, FAM3C, NPAS4, ZWILCH, RTF1, SYNJ2BP-COX16, LOC100129361, TMEM97, TMEM177, SNORD50B, NAA38, KLHL7, ATRN, CHMP1B, ANKS1A, ZNF767P, SOCS4, NTMT1, BLZF1, UGGT2, CCDC88A, FAM24A, CIDECP1,
SLC67A2, CEP78, CAST, CFAP263, SYP, DNAI7, PLP2, XRN2, SLC30A7, ADGRE2, ID1, AIMP2, POLH, IMMT, ACOT7, SNORA67, NRF1, KCTD11, HMGA1, VPS33B, NACC1, FAM114A2, BCL2L15, NIPSNAP3A, SYNRG,
MRPL51, MOAP1, TRIM23, TSGA10, MCM3AP, TP53, HIRA, SNORD68, PACRGL, TYMSOS, EIF4E, CAAP1, ANK2, SYNJ1, CCNB2, FAM174A, NCAPD2, SNHG8, NFE2L2, HCFC1R1, ITGA2, KPNA5, SIKE1, DLG2, MRPL44,
RABL2B, RAB24, ABCA15P, MTIF2, NDUFAF5, IER2, SNORA70, ZZEF1, LARP7, SLC7A11, DDX18, LOH12CR2, ARID5B, PRIM2, HYCC2, NUDT15, GMFB, SP110, INKA2, SAV1, CDC42SE2, NUP42, MTFR2, RANBP6, CIMAP1B,
UBA1, LOC284080, PTPN18, IGF2R, H2BC17, VAC14, UEVLD, RPL26, GFM1, ZGRF1, GTF2H3, CFAP46, WDR76, SNORD80, CREB3L4, RNPS1, H2AC6, MIR3913-2, ZBTB49, GINS1, TSPYL4, PRR14L, H2AC13, LIN28A, CCDC6,
RPL23, SNORA21, SOS1, LOC100131564, SCFD2, MIR4756, H2AC21, E2F7, RUNDC3B, TES, H3C10, RPL4, H4C3, PXMP2, RNMT, TSG101, SETD1B, RMI2, H2AC20, RAD1, TRMT6, NR4A3, HJURP, EPS15, SNORA10,
SCLT1, TRMT44, IMPA1, GTPBP10, CTNNB1
